# mitophagy: absent

Organism: Saccharomyces cerevisiae S288C
Source: Saccharomyces Genome Database phenotype annotations

A form of autophagy selective for mitochondria that occurs in response to starvation, damage or during a shift in environmental conditions. The process can be further subdivided into micromitophagy, the engulfment of a cluster of mitochondria at the vacuole surface, and macromitophagy, the sequestration of individual mitochondria by a double-membrane vesicle, followed by fusion with the vacuole.

Genes whose perturbation gives this phenotype (30):
- CCZ1 (Ccz1p): null, systematic mutation set, growth on lactate carbon source to post-log phase PMID:19793921
- PEP4 (proteinase A): null, classical genetics PMID:17166847; null, systematic mutation set, growth on lactate carbon source to post-log phase PMID:19793921
- RPL14A (60S ribosomal protein eL14 RPL14A): null, classical genetics, mitophagy detected by accumulation of GFP-tagged mitochondrial Idh1p in the vacuole PMID:19793921; null, systematic mutation set, growth on lactate carbon source to post-log phase PMID:19793921
- ATG41 (Atg41p): null, classical genetics, mitophagy not detected using two different assays in either S288C or SEY6210 background PMID:19793921; null, systematic mutation set, growth on lactate carbon source to post-log phase PMID:19793921
- RPL15B (60S ribosomal protein eL15 RPL15B): null, systematic mutation set, growth on lactate carbon source to post-log phase PMID:19793921
- FIS1 (Fis1p): null, systematic mutation set, growth on lactate carbon source to post-log phase PMID:19793921
- ATG12 (Atg12p): null, classical genetics PMID:17404498
- YPR146C: null, classical genetics, mitophagy detected by accumulation of GFP-tagged mitochondrial Om45 protein in the vacuole PMID:19793921
- VAM7 (Vam7p): null, systematic mutation set, growth on lactate carbon source to post-log phase PMID:19793921
- ATG1 (serine/threonine protein kinase ATG1): null, classical genetics PMID:17404498
- ATG29 (Atg29p): null, classical genetics, rapamycin-induced mitophagy PMID:23910823
- PMR1 (Ca(2+)/Mn(2+)-transporting P-type ATPase PMR1): null, systematic mutation set, growth on lactate carbon source to post-log phase PMID:19793921
- PTC6 (type 2C protein phosphatase PTC6): null, classical genetics PMID:17166847
- MIC60 (Mic60p): null, classical genetics, mitophagy detected by accumulation of GFP-tagged mitochondrial Om45 protein in the vacuole PMID:19793921; null, systematic mutation set, growth on lactate carbon source to post-log phase PMID:19793921
- ATG32 (mitophagy protein ATG32): null, classical genetics, mitophagy not detected using three different assays in either S288C or SEY6210 background PMID:19793921; null, systematic mutation set, growth on lactate carbon source to post-log phase PMID:19793921; null, classical genetics, nitrogen starvation in presence of glucose PMID:21576396; 3 more
- YPT7 (Rab family GTPase YPT7): null, systematic mutation set, growth on lactate carbon source to post-log phase PMID:19793921
- ATG11 (autophagy protein ATG11): null, classical genetics, rapamycin-induced mitophagy PMID:23910823
- ATG18 (phosphoinositide binding protein ATG18): null, classical genetics, rapamycin-induced mitophagy PMID:23910823
- VPS41 (Vps41p): null, systematic mutation set, growth on lactate carbon source to post-log phase PMID:19793921
- DNM1 (dynamin-related GTPase DNM1): null, systematic mutation set, growth on lactate carbon source to post-log phase PMID:19793921
- ARG82 (inositol polyphosphate multikinase): null, classical genetics, mitophagy detected by accumulation of GFP-tagged mitochondrial Idh1p in the vacuole PMID:19793921
- ARO2 (bifunctional chorismate synthase/riboflavin reductase): null, classical genetics, mitophagy not detected using three different assays in either S288C or SEY6210 background PMID:19793921; null, systematic mutation set, growth on lactate carbon source to post-log phase PMID:19793921
- TRS85 (Trs85p): null, systematic mutation set, growth on lactate carbon source to post-log phase PMID:19793921
- PEP12 (SNAP receptor PEP12): null, systematic mutation set, growth on lactate carbon source to post-log phase PMID:19793921
- FMC1 (Fmc1p): null, systematic mutation set, growth on lactate carbon source to post-log phase PMID:19793921
- ATG31 (Atg31p): null, classical genetics, rapamycin-induced mitophagy PMID:23910823
- MON1 (guanine nucleotide exchange factor MON1): null, systematic mutation set, growth on lactate carbon source to post-log phase PMID:19793921
- VPS30 (beclin 1): null, classical genetics PMID:17404498
- ATG17 (protein kinase regulatory subunit ATG17): null, classical genetics, rapamycin-induced mitophagy PMID:23910823
- ATG8 (ubiquitin-like protein ATG8): null, classical genetics PMID:17404498
